Organism: Mus musculus
Source: MSigDB 2026.2.Mm, Mammalian Phenotype Ontology

Members (28):
Ano6, Bmp4, Bpnt2, Ccp110, Chsy1, Col2a1, Dym, Evc, Evc2, Fgfr3, Hoxa10, Hoxc10, Hoxc4, Ihh, Mir196a-1, Myf5, Myf6, Myog, Postn, Pthlh, Sik3, Smpd3, Sox5, T, Tent5a,
Wdr19, Wdr35, Xylt1

Gene list: MP_SHORT_RIBS
reduced length of the bones forming the bony wall of the chest
Exact source: MP:0004672
